Organism: Homo sapiens
Source: Harmonizome dataset HPO Gene-Disease Associations
Set type: phenotype
Association: gene-phenotype associations by mapping disease genes to disease phenotypes
Measurement: association by data aggregation

Genes (231):
RAF1, FLT4, TYK2, LIMK1, DUX4, FAT4, GTF2I, TNFRSF1A, DIS3L2, PHGDH, NDUFS6, PKLR, LIG4, ATN1, PLCE1, PRSS1, BUB3, KAT6B, FGG, IL1RN, TSC1, NDUFS3, ALAS2, GTF2IRD1, COL2A1,
FOXRED1, BCKDHA, COL11A1, PTPRO, F12, TBL2, APOE, CLCNKB, ADA, GATA2, CEP57, CLCNKA, MAP2K1, BCL6, BUB1B, HBA2, NIPBL, ACTG1, COL8A2, GUSB, RAG1, PRF1, CLIP2, MPI, ABCD3,
BUB1, NDUFB9, NUBPL, HADHB, NEU1, BAZ1B, LBR, NDUFS1, PAX2, WDR35, MED12, NDUFS2, KCTD1, RAD21, SLC25A13, NDUFA11, IL6, DHDDS, ERBB3, ASAH1, TSC2, SMC3, TREX1, KLF1, ACADM,
RBM8A, CPS1, RIN2, SCARB2, FGFR3, MYO1E, COQ8B, DBT, OCRL, SOS1, NDUFAF4, HGD, GBA1, GNAQ, CDAN1, OTC, UROD, SPINK5, SMC1A, ADAMTS2, FOXC2, HFE, PEX5, KRAS, ABCC9,
PTPN2, LAMB2, NDUFA1, AGGF1, PRTN3, FGA, LPIN2, LMX1B, SMCHD1, HADHA, A2ML1, FAS, ARHGDIA, BCL2, ANKRD55, RAPSN, FOXG1, HBA1, SETBP1, ACTN4, MIF, IL2RG, COL1A2, FN1, ELN,
TMPRSS15, NDUFAF1, HDAC8, NDUFAF3, SOX18, ACTB, NDUFV2, SUMF1, RAG2, FIG4, PRKAR1A, ALG1, CAMTA1, SLCO2A1, KIF11, NRAS, PTPN11, GBE1, NEK1, PDSS2, CD247, NPHS2, SLC17A5, AIP, NDUFB3,
PTH1R, CHRNG, GLE1, NR2E3, ANKH, NDUFAF5, BSND, DYNC2I2, MYD88, PMM2, LYZ, PTPN22, IKBKG, ANTXR2, IL7R, DHCR7, SHANK3, HLA-DPB1, MRPS16, DCLRE1C, WNT7A, MKKS, MVK, SERPING1, MRPS22,
RIT1, NPHS1, CHD7, SLC40A1, NDUFS4, STAT4, ALG8, ASS1, CCN6, ASL, FLNB, CCBE1, HLA-DRB1, CHRNA1, FRG1, BRAF, IFT80, KRT2, CTLA4, RANBP2, FGB, NOD2, DYNC2I1, MEFV, FECH,
CHRND, ACAD9, SLC26A2, DYNC2H1, NDUFV1, INPPL1, COL1A1, GLA, SLC35D1, HPGD, PDE6G, NDUFAF2, BCKDHB, APOA1, EBP, SCN4A, UBR1, NAGA, GPC6, MAP2K2, AKT1, GNPTAB, RYR1, RMRP, IL2RB,
PTEN, TRIP11, ANTXR1, IL2RA, RFC2, SPINK1

Gene set: edema
An abnormal accumulation of fluid beneath the skin, or in one or more cavities of the body. (Human Phenotype Ontology, HP_0000969)
Link: http://compbio.charite.de/hpoweb/showterm?id=HP:0000969
